Elsevier Pathway Collection
Organism: Homo sapiens
Source: Enrichr
Each entry lists genes taking part in a curated pathway.

## Acid Secretion by Collecting Duct of Kidney Nephron
Genes: CA12, CA2, CA4, CLCNKB, SLC4A1, SLC12A7, SLC4A4

## ADORA2A/B -> Vasodilation
Genes: ADORA2B, ADORA2A, GNAS, MYL9, MYLK

## ADORA3 -> Mast-Cell Degranulation
Genes: RHOA, GNAQ, ADORA3, PRKCA, GNAI2, GNAI3, ITPR1

## ADRA2A -> Hyperpolarization
Genes: KCNJ1, GNAI1, ADRA2A

## ADRA2A -> Neurotransmitter Release
Genes: SYT1, CACNA1B, GNAI1, ADRA2A

## AMPA Receptors -> Calcium Influx
Genes: GRIA2, GRIA3, GRIA1, GRIA4

## CCKBR -> Neurotransmitter Uptake
Genes: CCKBR, GNAQ, SLC6A12, CCK, GAST, SLC6A3, PLCB1, ITPR1

## CHRNA3-B4/A4-B2/A7 -> Ion Transport
Genes: APP, CHRNB2, CHRNA4, CHRNA3, CHRNB4, CHRNA7

## CHRNA7 -> IL8 Production
Genes: APP, CXCL8, STAT3, CHRNA7, JAK2

## DCIR1 (CLEC4A) Signaling
Genes: CLEC4A, TLR9, TLR8, TNF, IL12A, PTPN6, TLR4

## DC-SIGN (CD209) Signaling
Genes: NFKBIA, LCK, IL10, PAK1, CD209, NFKB1, TLR4, RAF1

## DRD3 -> Dopamine Uptake
Genes: GRK4, DRD3, SLC6A3

## Eicosanoids in Inflammation
Genes: PTGIS, PTGES2, ALOX5, ALOX5AP, ALOX12, PTGS2

## Endogenous Peptide Antigen Presentation
Genes: PDIA3, HSPA5, CD8A, B2M, CALR, TAPBP

## Epinephrine/Norepinephrine Release
Genes: SLC22A3, SLC22A2, SLC6A2, SLC6A3, SLC18A2

## GABA Release
Genes: SLC7A6, SLC38A1, SLC32A1, SLC6A13, SLC6A12, SLC1A5, SLC6A1, SLC38A3

## Ghrelin and Nesfatin-1 Regulate Stomach Functional State and Satiety
Genes: PCSK1, GUCA1B, NUCB2, MBOAT4, GHRL, GNAI1, GHSR, PLCB1

## GPR3 in Oocyte Meiotic Arrest
Genes: WEE1, CCNB1, GPR3, GNAS, PDE3A, CDK1, CDC25B

## HTR4/6/7 -> Vasodilation
Genes: HTR7, NOS3, GNAS, MYL9, HTR6, HTR4

## Immunoglobulin Class-Switch Recombination via Classical non-Homologous End-Joining
Genes: MDC1, AICDA, H2AX, ATM, TP53BP1, REV1, UNG

## Insulin Release Inhibition by Somatostatins
Genes: GCG, SSTR2, INS, SSTR5, GNAI3

## Ion Channels of Stomach in Appetite Regulation
Genes: KCNK10, PIEZO1, GUCA1B, TRPV4, ASIC3, KCNK4

## Kynurenine/AHR Signaling in Treg Cell Activation
Genes: AHR, RORC, IDO1, FOXP3

## Mast-Cell Activation without Degranulation through CRHR1 Signaling
Genes: CRHR1, CREB1, GNAS, CRH, VEGFA

## M-cell: Motilin Release
Genes: CHRM1, ARRB1, MLNR, GPBAR1, GNAS, MLN

## Melatonin Synthesis in Pinealocytes
Genes: SLC7A5, CREB1, TPH2, AANAT, DDC, ASMT, GNAS, ADRB1

## non-Genomic Rapid Actions of Vitamin D in Vitamin D Biology
Genes: MAP2K2, VDR, MAP2K1, MAPK3, PLCG1, MAPK1, MAPK6, RAF1

## Oxytocin Action in Mammary Gland
Genes: PPP1R14A, CNN1, OXTR, GNAQ, OXT, MYL9, MYLK, ITPR1

## P2RY2/12/13/14 -> N-Type Calcium Channel
Genes: P2RY13, P2RY14, P2RY12, P2RY2, GNAO1, CACNA1B, GNAI2, GNAI3

## Prolactin Induced Dopamin Synthesis by TIDA Neurons (Negative Feedback)
Genes: STAT5B, PRLR, TH, DDC, PRL, JAK2

## Prostaglandins Role in Sleep Regulation
Genes: PTGER4, GNAS, PTGS1, PTGDR, PTGS2, PTGDS

## Protein Oxidation and Aggregation in Aging
Genes: GPX1, PDIA3, CAT, BAG1, TXNRD1, HSPA1A, TXN

## PTGDR -> Vasodilation
Genes: NOS3, GNAS, PTGDR

## PTGFR -> Vasoconstriction
Genes: PTGFR, PPP1R14A, GNAQ, MYL9, MYLK, PLCB1, ITPR1

## PTGIR -> Vasodilation
Genes: RHOA, ROCK1, NOS3, PTGIR, GNAS, MYL9

## Renal Proximal Tubule Acid-Base Homeostasis
Genes: SLC9A3, CA12, CA2, CA4, SLC4A4, AQP1

## TAAR1 -> Neurotransmitter Uptake
Genes: GNAS, SLC6A2, TAAR1, SLC6A3, SLC6A4, ITPR1

## TACR1 -> Membrane Transport
Genes: GNAQ, GNAS, CACNA1E, TACR1, TRPV1, SLC6A3, TAC1, ITPR1

## TAM Receptors in Platelet Aggregation
Genes: AXL, VWF, PDPK1, PROS1, AKT1, TYRO3, MERTK, GAS6

## Taste Receptors Activation in Tongue
Genes: GPRC6A, CASR, GNAT3, GNAQ, PLCB2, ITPR1, TRPM5

